Breast_Bauer10_05genes
Homo sapiens, GeneSigDB

Table 3. Genes with a significant difference in variance between NF and CAF Abbreviations: CAF  carcinoma-associated fibroblasts; NA  not annotated; NF  normal fibroblasts.

Tissue: Breast
Study organism: Human
Platform: affy_U133Plus2
Source paper: PMID 20062080, Table31

Genes (4):
- C19orf53 (chromosome 19 open reading frame 53)
- MUC3A (mucin 3A, cell surface associated)
- NFE2L3 (NFE2 like bZIP transcription factor 3)
- XPNPEP2 (X-prolyl aminopeptidase 2)
